# GW290597X

Organism: Homo sapiens
Source: DSigDB
Evidence: kinase inhibitor profiling, GSK panel

Targets (2):
- CDK2 (cyclin dependent kinase 2): 2.61% of control activity at 0.1uM; 2.1% of control activity at 1uM
- CDK3 (cyclin dependent kinase 3): 11.37% of control activity at 1uM
